Gene list: PMC6772115-JCB-120-18332-s003.xlsx-MYC-Dataset Gene ID MYC
Species: Homo sapiens
Database: Enrichr library Rummagene transcription factors
Study: PMC6772115
Set type: gene sets mined from supplementary tables of open-access papers
Resource: https://rummagene.com/

Genes (163):
ABCB10, ABCE1, ABCF2, ABCF2-H2BK1, ACTB, ADARB1, ADK, AHCY, AIMP2, AK2, AKAP1, ALDH18A1, ALDOA, AMD1, APEX1, ASNS, ASPRV1, ATAD3A, ATAD3B, ATAD3C, BAX, BCAT1, BOP1, BZW2, C1QBP,
CAD, CANX, CCND1, CCT3, CDC34, CDK4, CSE1L, CYCS, DBN1, DCTPP1, DDX18, DKC1, ECSIT, EIF2B3, EIF3D, EIF3G, ELAVL1, ENO1, EXOSC7, FBL, G6PD, GART, GCSH, GOT1, GOT2,
GPI, GRHL3, H4C1, H4C11, H4C12, H4C13, H4C14, H4C15, H4C16, H4C2, H4C3, H4C4, H4C5, H4C6, H4C8, H4C9, HK2, HSP90AA1, HSP90AA4P, HSPA9, HSPD1, HSPE1, HSPH1, ID3, IMPA2,
KAT2A, LDHA, MIF, MOGS, MRPL12, MTHFD1, MYBBP1A, NME1-NME2, NME2, NME2P1, NOP56, NOP58, NPM1, NUDC, ODC1, PAICS, PARP1, PFKL, PGAM1, PGAM4, PGK1, PHB1, PHB2, PLAUR, POLD1,
POLR1B, POLR3D, PPAT, PPID, PRDX3, PRKACB, PRMT1, PSAT1, RARS1, RBBP7, RCC1, RPL13, RPL3, RPL6, RPL7, RPL7A, RPS12, RPS16, RPS19, RPS20, RPS23, RPS7, RRP1B, RRS1, RUVBL1,
SCPEP1, SFXN1, SGK1, SHMT1, SHMT2, SLC1A5, SLC2A1, SLC2A14, SLC2A3, SLC7A5, SMS, SNRPD2, SNRPN, SNURF, SOD2, SRM, TAF1D, TAGLN2, TEAD1, TFDP1, TFDP3, TFRC, TGM1, TIMM23, TIMM23B,
TKT, TLE1, TMEM97, TNFRSF8, TP53, TPI1, TRAP1, USP36, UXT, WLS, XPO1, YBX1, YBX3
